Organism: Homo sapiens
Source: Enrichr library BioPlex 2017
Set type: proteins that physically interact with the named protein or belong to its complex
Resource: http://bioplex.hms.harvard.edu/

Genes (14):
MRPS34, HNRNPDL, WASF3, MRPS11, BHLHA15, HNRNPF, ZNF703, RBM42, ZMAT3, RBM3, PNPT1, USP9X, HNRNPA1, ELAVL2

Gene set: SUPV3L1
